Organism: Danio rerio
Source: Gene Ontology annotations
Aspect: biological process
Evidence codes: IMP mutant phenotype

Genes annotated directly (2):
- lbx2 (ladybird homeobox 2): involved in, IMP PMID:22406073
- wnt5b (wingless-type MMTV integration site family, member 5b): involved in, IMP PMID:22406073

GO term: positive regulation of convergent extension involved in gastrulation
Any process that activates or increases the frequency, rate or extent of convergent extension involved in gastrulation.
Identifier: GO:1904105
Synonyms: up regulation of convergent extension involved in gastrulation; up-regulation of convergent extension involved in gastrulation; upregulation of convergent extension involved in gastrulation
Parent terms: is a regulation of convergent extension involved in gastrulation; is a positive regulation of morphogenesis of an epithelium
Regulates: positively regulates convergent extension involved in gastrulation
